Phenotype: Midface retrusion
Species: Homo sapiens
Database: Human Phenotype Ontology gene annotations
Description: Posterior positions and/or vertical shortening of the infraorbital and perialar regions, or increased concavity of the face and/or reduced nasolabial angle.
Identifier: HP:0011800
Synonyms: Decreased size of midface; Flat midface; Hypoplasia of midface; Midface deficiency; Midface hypoplasia; Midface, flat
Parent terms: is a Abnormal midface morphology

Genes with this phenotype in their diseases (311):
- ACAN: spondyloepimetaphyseal dysplasia, aggrecan type (OMIM:612813); Spondyloepimetaphyseal dysplasia, aggrecan type (ORPHA:171866, very frequent); Short stature-advanced bone age-early-onset osteoarthritis syndrome (ORPHA:435804, frequent); 1 more
- ACP5: Spondyloenchondrodysplasia with immune dysregulation (OMIM:607944, 2/4); Spondyloenchondrodysplasia (ORPHA:1855, very rare)
- ACTB: ACTB-associated syndromic thrombocytopenia (OMIM:620475, 1/8); Baraitser-Winter syndrome 1 (OMIM:243310)
- ADNP: ADNP-related multiple congenital anomalies - intellectual disability - autism spectrum disorder (OMIM:615873, 1/10)
- AGL: glycogen storage disease III (OMIM:232400)
- AIFM1: spondyloepimetaphyseal dysplasia, Bieganski type (OMIM:300232, 4/4); Leukoencephalopathy-spondyloepimetaphyseal dysplasia syndrome (ORPHA:83629, occasional)
- ALG12: ALG12-CDG (ORPHA:79324, occasional); ALG12-congenital disorder of glycosylation (OMIM:607143)
- AMMECR1: midface hypoplasia, hearing impairment, elliptocytosis, and nephrocalcinosis (OMIM:300990)
- AMOTL1: craniofaciocardiohepatic syndrome (OMIM:621192, 2/2)
- AMPD2: pontocerebellar hypoplasia type 9 (OMIM:615809)
- ANKRD17: Chopra-Amiel-Gordon syndrome (OMIM:619504, 5/24)
- ANTXR1: GAPO syndrome (ORPHA:2067, very frequent)
- ARID2: Coffin-Siris syndrome 6 (OMIM:617808, 1/1)
- ATP6V0A2: autosomal recessive cutis laxa type 2A (OMIM:219200)
- ATRX: X-linked alpha-thalassemia-intellectual disability syndrome (ORPHA:847, frequent); intellectual disability-hypotonic facies syndrome, X-linked, 1 (OMIM:309580); alpha-thalassemia/impaired intellectual development syndrome, X-linked (OMIM:301040, 1/1)
- ATXN7L3: Harel-Tora neurodevelopmental syndrome (OMIM:621377, 1/9)
- B3GALT6: spondyloepimetaphyseal dysplasia with joint laxity, type 1, with or without fractures (OMIM:271640); Al-Gazali Syndrome (OMIM:609465, 1/1); B3GALT6-related spondylodysplastic Ehlers-Danlos syndrome (ORPHA:536467, very frequent)
- B3GAT3: Larsen-like syndrome, B3GAT3 type (OMIM:245600, 19/19)
- B4GALT7: Ehlers-Danlos syndrome, spondylodysplastic type, 1 (OMIM:130070)
- BANF1: Nestor-Guillermo progeria syndrome (OMIM:614008, 2/2)
- BCL11A: Dias-Logan syndrome (OMIM:617101, 6/8)
- BICD2: spinal muscular atrophy, lower extremity-predominant, 2b, prenatal onset, autosomal dominant (OMIM:618291)
- BICRA: Coffin-Siris syndrome 12 (OMIM:619325, 2/12)
- BMP2: short stature, facial dysmorphism, and skeletal anomalies with or without cardiac anomalies 1 (OMIM:617877, 11/12)
- BMP4: microphthalmia with brain and digit anomalies (OMIM:607932)
- BORCS8: neurodegeneration, infantile-onset, with optic atrophy and brain abnormalities (OMIM:620987, 1/5)
- BPTF: 17q24.2 microdeletion syndrome (ORPHA:529962, frequent)
- BRAF: Noonan syndrome (ORPHA:648, very frequent)
- BRF1: Cerebellar-facial-dental syndrome (ORPHA:444072, occasional)
- BUB1B (BUB1 mitotic checkpoint serine/threonine kinase B): mosaic variegated aneuploidy syndrome 1 (OMIM:257300)
- BUD13: achalasia-progeroid syndrome (OMIM:621123, 5/5)
- CAMK2B: intellectual developmental disorder, autosomal dominant 54 (OMIM:617799, 1/10)
- CANT1: Desbuquois dysplasia 1 (OMIM:251450)
- CASZ1: 1p36 deletion syndrome (ORPHA:1606, very frequent)
- CBL (Cbl proto-oncogene): Noonan syndrome (ORPHA:648, very frequent)
- CCDC47 (coiled-coil domain containing 47): trichohepatoneurodevelopmental syndrome (OMIM:618268, 3/4)
- CCDC8: 3M syndrome (ORPHA:2616, very frequent); 3M syndrome 3 (OMIM:614205, 3/6)
- CDC42: Takenouchi-Kosaki syndrome (OMIM:616737, 2/2); Takenouchi-Kosaki syndrome (ORPHA:487796, occasional)
- CDH11: Elsahy-Waters syndrome (OMIM:211380)
- CDK19: developmental and epileptic encephalopathy, 87 (OMIM:618916, 1/3)
- CDKN1C: Beckwith-Wiedemann syndrome (OMIM:130650)
- CEP120: short-rib thoracic dysplasia 13 with or without polydactyly (OMIM:616300)
- CHD1: Pilarowski-Bjornsson syndrome (OMIM:617682, 3/5); Intellectual disability-autism-speech apraxia-craniofacial dysmorphism syndrome (ORPHA:529965, frequent)
- CHD3: Snijders Blok-Campeau syndrome (OMIM:618205)
- CHST3 (carbohydrate sulfotransferase 3): Larsen-like syndrome, B3GAT3 type (OMIM:245600, 19/19)
- CILK1: endocrine-cerebro-osteodysplasia syndrome (OMIM:612651, 6/6)
- CLCN3: neurodevelopmental disorder with hypotonia and brain abnormalities (OMIM:619512, 2/9)
- CLCN4: CLCN4-related X-linked intellectual disability syndrome (ORPHA:485350, very rare); intellectual disability, X-linked 49 (OMIM:300114)
- COG1: COG1-congenital disorder of glycosylation (OMIM:611209)
- COL11A1: Autosomal dominant myopia-midfacial retrusion-sensorineural hearing loss-rhizomelic dysplasia syndrome (ORPHA:440354, frequent); Stickler syndrome type 2 (OMIM:604841, 19/32); Marshall syndrome (OMIM:154780, 9/9)
- COL11A2: otospondylomegaepiphyseal dysplasia, autosomal dominant (OMIM:184840); fibrochondrogenesis 2 (OMIM:614524, 2/2); otospondylomegaepiphyseal dysplasia, autosomal recessive (OMIM:215150, 3/3); 1 more
- COL18A1: Knobloch syndrome (ORPHA:1571, occasional); Knobloch syndrome 1 (OMIM:267750, 3/14)
- COL1A1: Ehlers-Danlos syndrome, arthrochalasia type (OMIM:130060); Arthrochalasia Ehlers-Danlos syndrome (ORPHA:1899, occasional)
- COL1A2: Arthrochalasia Ehlers-Danlos syndrome (ORPHA:1899, occasional)
- COL27A1: Steel syndrome (OMIM:615155, 2/2)
- COL2A1: Kniest dysplasia (OMIM:156550); spondyloperipheral dysplasia (OMIM:271700); Torrance type platyspondylic dysplasia (OMIM:151210, 1/2); 3 more
- COL9A1: Autosomal recessive Stickler syndrome (ORPHA:250984, frequent)
- COL9A2: Stickler syndrome, type 5 (OMIM:614284, 8/8); epiphyseal dysplasia, multiple, 2 (OMIM:600204, 1/4); Autosomal recessive Stickler syndrome (ORPHA:250984, frequent)
- COL9A3: Stickler syndrome, type 6 (OMIM:620022, 2/3); Autosomal recessive Stickler syndrome (ORPHA:250984, frequent)
- COX15: cardioencephalomyopathy, fatal infantile, due to cytochrome c oxidase deficiency 2 (OMIM:615119, 1/1)
- COX7B: Microphthalmia with linear skin defects syndrome (ORPHA:2556, very frequent)
- CPLX1 (complexin 1): developmental and epileptic encephalopathy, 63 (OMIM:617976, 2/3)
- CRTAP: Cole-Carpenter syndrome (ORPHA:2050, very frequent)
- CSGALNACT1: skeletal dysplasia, mild, with joint laxity and advanced bone age (OMIM:618870, 2/3)
- CTCF: CTCF-related neurodevelopmental disorder (OMIM:615502, 3/46); CTCF-related neurodevelopmental disorder (ORPHA:363611, occasional)
- CTSK: Pycnodysostosis (ORPHA:763, frequent)
- CUL7: 3M syndrome (ORPHA:2616, very frequent); 3M syndrome 1 (OMIM:273750, 2/2)
- DCHS1 (dachsous cadherin-related 1): van Maldergem syndrome 1 (OMIM:601390)
- DDB1: White-Kernohan syndrome (OMIM:619426, 2/8)
- DDR2: spondyloepimetaphyseal dysplasia-short limb-abnormal calcification syndrome (OMIM:271665); warburg-cinotti syndrome (OMIM:618175)
- DEPDC5: developmental and epileptic encephalopathy 111 (OMIM:620504, 1/7)
- DHRS3: craniosynostosis-scoliosis syndrome (OMIM:621499, 4/9)
- DHX37: neurodevelopmental disorder with brain anomalies and with or without vertebral or cardiac anomalies (OMIM:618731, 1/5)
- DLX4: orofacial cleft 15 (OMIM:616788, 1/2)
- DOT1L: Nil-Deshwar neurodevelopmental syndrome (OMIM:621265, 1/9)
- DPH5: neurodevelopmental disorder with short stature, prominent forehead, and feeding difficulties (OMIM:620070, 2/5)
- DSE: Ehlers-Danlos syndrome, musculocontractural type 2 (OMIM:615539)
- DVL1: autosomal dominant Robinow syndrome 2 (OMIM:616331, 14/14); autosomal dominant Robinow syndrome 1 (OMIM:180700); Autosomal dominant Robinow syndrome (ORPHA:3107, very frequent)
- DVL3: Autosomal dominant Robinow syndrome (ORPHA:3107, very frequent); autosomal dominant Robinow syndrome 3 (OMIM:616894, 4/4)
- EBP: MEND syndrome (OMIM:300960); MEND syndrome (ORPHA:401973, frequent)
- EFTUD2: mandibulofacial dysostosis-microcephaly syndrome (OMIM:610536)
- EHMT1: Kleefstra syndrome due to 9q34 microdeletion (ORPHA:96147, frequent); Kleefstra syndrome 1 (OMIM:610253); Kleefstra syndrome due to a point mutation (ORPHA:261652, occasional)
- ELN: Williams-Beuren syndrome (OMIM:194050)
- EPB41L1: intellectual disability, autosomal dominant 11 (OMIM:614257, 8/11)
- ERF: craniosynostosis 4 (OMIM:600775, 4/26)
- FAM20C: lethal osteosclerotic bone dysplasia (OMIM:259775)
- FAM50A: Armfield syndrome (OMIM:300261, occasional)
- FASTKD5: (OMIM:621431, 2/3)
- FAT4: van Maldergem syndrome 2 (OMIM:615546)
- FBN1: Stiff skin syndrome (ORPHA:2833, occasional)
- FGD1: Aarskog-Scott syndrome, X-linked (OMIM:305400, 4/11)
- FGFR1: osteoglophonic dysplasia (OMIM:166250, 6/7); Pfeiffer syndrome type 1 (ORPHA:93258, very frequent); Jackson-Weiss syndrome (OMIM:123150, 1/6)
- FGFR2: Familial scaphocephaly syndrome, McGillivray type (ORPHA:168624, frequent); Beare-Stevenson cutis gyrata syndrome (OMIM:123790, 2/2); Apert syndrome (OMIM:101200, 40/40); 11 more
- FGFR3 (fibroblast growth factor receptor 3): severe achondroplasia-developmental delay-acanthosis nigricans syndrome (OMIM:616482, 1/4); Muenke syndrome (OMIM:602849, 53/83); achondroplasia (OMIM:100800); 3 more
- FIBP: tall stature-intellectual disability-renal anomalies syndrome (OMIM:617107); Tall stature-intellectual disability-renal anomalies syndrome (ORPHA:500095, occasional)
- FLNA: otopalatodigital syndrome type 2 (OMIM:304120)
- FLNB: Atelosteogenesis type I (ORPHA:1190, frequent); atelosteogenesis type III (OMIM:108721); atelosteogenesis type I (OMIM:108720); 1 more
- FOXC1: Axenfeld-Rieger syndrome type 3 (OMIM:602482); Axenfeld-Rieger syndrome (ORPHA:782, frequent)
- FOXG1: FOXG1 disorder (OMIM:613454)
- FZD2: Autosomal dominant Robinow syndrome (ORPHA:3107, very frequent)
- GABRD: 1p36 deletion syndrome (ORPHA:1606, very frequent)
- GDF11: vertebral hypersegmentation and orofacial anomalies (OMIM:619122, 1/6)
- GeneID:105259599: Beckwith-Wiedemann syndrome (OMIM:130650)
- GGCX: body skin hyperlaxity due to vitamin K-dependent coagulation factor deficiency (OMIM:610842, 1/1)
- GHR: Short stature due to partial GHR deficiency (ORPHA:314802, occasional)
- GLI2: holoprosencephaly 9 (OMIM:610829, 2/11); postaxial polydactyly-anterior pituitary anomalies-facial dysmorphism syndrome (OMIM:615849, occasional)
- GMNN: Meier-Gorlin syndrome 6 (OMIM:616835)
- GNPAT: rhizomelic chondrodysplasia punctata type 2 (OMIM:222765, 1/1)
- GPC4: Keipert syndrome (OMIM:301026, 7/9)
- GRIA4: neurodevelopmental disorder with or without seizures and gait abnormalities (OMIM:617864, 1/5)
- GRIN1: neurodevelopmental disorder with or without hyperkinetic movements and seizures, autosomal recessive (OMIM:617820, 1/2)
- H19: Silver-Russell syndrome due to 11p15 microduplication (ORPHA:231144, occasional)
- H3-3A: Bryant-Li-Bhoj neurodevelopmental syndrome 1 (OMIM:619720, 4/66)
- H3-3B: Bryant-Li-Bhoj neurodevelopmental syndrome 2 (OMIM:619721, 2/13)
- HCCS: Microphthalmia with linear skin defects syndrome (ORPHA:2556, very frequent)
- HDAC4: 2q37 microdeletion syndrome (OMIM:600430, 5/6); 2q37 microdeletion syndrome (ORPHA:1001, very frequent)
- HECW2 (HECT, C2 and WW domain containing E3 ubiquitin protein ligase 2): neurodevelopmental disorder with hypotonia, seizures, and absent language (OMIM:617268)
- HEPACAM: Macrocephaly-intellectual disability-autism syndrome (ORPHA:210548, very rare)
- HESX1: Hypothyroidism due to deficient transcription factors involved in pituitary development or function (ORPHA:226307, occasional)
- HNRNPH2 (heterogeneous nuclear ribonucleoprotein H2): intellectual developmental disorder, X-linked, syndromic, Bain type (OMIM:300986, 1/6)
- HOXB1: facial paresis, hereditary congenital, 3 (OMIM:614744, 3/3)
- HSPA9: even-plus syndrome (OMIM:616854)
- HSPG2: 1p36 deletion syndrome (ORPHA:1606, very frequent)
- IARS2: cataract-growth hormone deficiency-sensory neuropathy-sensorineural hearing loss-skeletal dysplasia syndrome (OMIM:616007)
- IFT140: Cranioectodermal dysplasia 5 (OMIM:621180, 1/1)
- IFT52: short-rib thoracic dysplasia 16 with or without polydactyly (OMIM:617102, 1/1)
- IFT81: short-rib thoracic dysplasia 19 with or without polydactyly (OMIM:617895, 1/2)
- IGF2: Silver-Russell syndrome due to 11p15 microduplication (ORPHA:231144, occasional); Beckwith-Wiedemann syndrome (OMIM:130650)
- IKZF2: ICHAD syndrome (OMIM:621234, 1/1)
- IL11RA: craniosynostosis and dental anomalies (OMIM:614188, 1/2)
- IREB2 (iron responsive element binding protein 2): neurodegeneration, early-onset, with choreoathetoid movements and microcytic anemia (OMIM:618451, 1/1)
- ITCH: Syndromic multisystem autoimmune disease due to Itch deficiency (ORPHA:228426, occasional); syndromic multisystem autoimmune disease due to ITCH deficiency (OMIM:613385)
- JARID2: developmental delay with variable intellectual disability and dysmorphic facies (OMIM:620098, 3/16)
- KAT6A: autosomal dominant intellectual disability-craniofacial anomalies-cardiac defects syndrome (OMIM:616268, 3/5)
- KCNAB2: 1p36 deletion syndrome (ORPHA:1606, very frequent)
- KCNQ1: Beckwith-Wiedemann syndrome (OMIM:130650)
- KCNQ1OT1 (KCNQ1 opposite strand/antisense transcript 1): Beckwith-Wiedemann syndrome (OMIM:130650)
- KDM2B: neurodevelopmental disorder with congenital cardiac defects and variable renal and ocular abnormalities (OMIM:621474, 2/2)
- KDM6A: Kabuki syndrome 1 (OMIM:147920, 2/2)
- KIF15: 21q22.11q22.12 microdeletion syndrome (ORPHA:261323, occasional)
- KIF22: spondyloepimetaphyseal dysplasia with multiple dislocations (OMIM:603546, 8/8); Spondyloepimetaphyseal dysplasia with joint laxity, leptodactylic type (ORPHA:93360, very frequent)
- KLHL20: neurodevelopmental disorder with early-onset seizures, facial dysmorphism, and behavioral abnormalities (OMIM:621390, 1/14)
- KMT2C: Kleefstra syndrome due to a point mutation (ORPHA:261652, occasional); Kleefstra syndrome 2 (OMIM:617768, 2/3)
- KMT2D: Kabuki syndrome 1 (OMIM:147920, 2/2); choanal atresia-athelia-hypothyroidism-delayed puberty-short stature syndrome (OMIM:620186, 1/9)
- KRAS: Noonan syndrome (ORPHA:648, very frequent)
- LBR: Greenberg dysplasia (OMIM:215140, 4/5); regressive spondylometaphyseal dysplasia (OMIM:618019, 1/2); Greenberg dysplasia (ORPHA:1426, frequent)
- LEMD2: Marbach-Rustad progeroid syndrome (OMIM:619322, 1/2)
- LHX3: Hypothyroidism due to deficient transcription factors involved in pituitary development or function (ORPHA:226307, occasional)
- LHX4: Hypothyroidism due to deficient transcription factors involved in pituitary development or function (ORPHA:226307, occasional)
- LIFR: Stüve-Wiedemann syndrome 1 (OMIM:601559, 4/6)
- LINS1 (lines homolog 1): intellectual developmental disorder, autosomal recessive 27 (OMIM:614340, 2/2)
- LMNA: Hutchinson-Gilford progeria syndrome (OMIM:176670)
- LOXL3: Autosomal recessive Stickler syndrome (ORPHA:250984, frequent)
- LRP2: Donnai-Barrow syndrome (OMIM:222448)
- LRPPRC: congenital lactic acidosis, Saguenay-Lac-Saint-Jean type (OMIM:220111)
- LRRC32: cleft palate, proliferative retinopathy, and developmental delay (OMIM:619074, 1/3)
- LTBP4: cutis laxa with severe pulmonary, gastrointestinal and urinary anomalies (OMIM:613177, 1/4)
- LUZP1: 1p36 deletion syndrome (ORPHA:1606, very frequent)
- LZTR1: Noonan syndrome (ORPHA:648, very frequent); Noonan syndrome 2 (OMIM:605275, 9/14)
- MAD1L1: mosaic variegated aneuploidy syndrome 7 with inflammation and tumor predisposition (OMIM:620189, 1/1)
- MAF (MAF bZIP transcription factor): Ayme-Gripp syndrome (OMIM:601088, 15/15)
- MAN2B1: alpha-mannosidosis (OMIM:248500)
- MBD5: intellectual developmental disorder, autosomal dominant 1 (OMIM:156200, 1/2)
- MECP2: intellectual developmental disorder, X-linked, syndromic, Lubs type (OMIM:300260, 5/7)
- MED13L: Developmental delay-facial dysmorphism syndrome due to MED13L deficiency (ORPHA:369891, occasional)
- MED16: Guillouet-Gordon syndrome (OMIM:621220, 4/15)
- MEGF8 (multiple EGF like domains 8): MEGF8-related Carpenter syndrome (OMIM:614976, 2/5)
- MESD: osteogenesis imperfecta, type 20 (OMIM:618644)
- MGP: Keutel syndrome (OMIM:245150, 12/12); Keutel syndrome (ORPHA:85202, very frequent)
- MIPEP: lethal left ventricular non-compaction-seizures-hypotonia-cataract-developmental delay syndrome (OMIM:617228, 1/4)
- MIR140 (microRNA 140): spondyloepiphyseal dysplasia, nishimura type (OMIM:618618, 3/3)
- MLXIPL: Williams-Beuren syndrome (OMIM:194050)
- MMP23B (matrix metallopeptidase 23B): 1p36 deletion syndrome (ORPHA:1606, very frequent)
- MN1: CEBALID syndrome (OMIM:618774, 21/22)
- MRAS: Noonan syndrome (ORPHA:648, very frequent)
- MRPS14: combined oxidative phosphorylation deficiency 38 (OMIM:618378, 1/1)
- MSL2: Karayol-Borroto-Haghshenas neurodevelopmental syndrome (OMIM:620985, 1/25)
- MTOR: macrocephaly-intellectual disability-neurodevelopmental disorder-small thorax syndrome (OMIM:616638)
- MYSM1: Congenital progressive bone marrow failure-B-cell immunodeficiency-skeletal dysplasia syndrome (ORPHA:508542, occasional); bone marrow failure syndrome 4 (OMIM:618116)
- NBN: Nijmegen breakage syndrome (OMIM:251260, 1/1)
- NDUFB11: Microphthalmia with linear skin defects syndrome (ORPHA:2556, very frequent)
- NECTIN1: Cleft lip/palate-ectodermal dysplasia syndrome (ORPHA:3253, frequent)
- NF1 (neurofibromin 1): neurofibromatosis-Noonan syndrome (OMIM:601321)
- NFIX: Marshall-Smith syndrome (OMIM:602535, 19/21); Malan overgrowth syndrome (OMIM:614753, 1/2)
- NGLY1: congenital disorder of deglycosylation 1 (OMIM:615273, 1/4)
- NKAP: intellectual developmental disorder, X-linked, syndromic, Hackmann-Di Donato type (OMIM:301039, 7/10)
- NRAS (NRAS proto-oncogene, GTPase): Noonan syndrome (ORPHA:648, very frequent)
- NSMCE3: lung disease, immunodeficiency, and chromosome breakage syndrome; (OMIM:617241, 1/4)
- NXN: robinow syndrome, autosomal recessive 2 (OMIM:618529, 2/3); Autosomal recessive Robinow syndrome (ORPHA:1507, very frequent)
- OBSL1: 3M syndrome (ORPHA:2616, very frequent)
- OSGEP: Galloway-Mowat syndrome 3 (OMIM:617729)
- OTUD5: multiple congenital anomalies-neurodevelopmental syndrome, X-linked (OMIM:301056, 6/10)
- P4HB (prolyl 4-hydroxylase subunit beta): Cole-Carpenter syndrome 1 (OMIM:112240, 2/2); Cole-Carpenter syndrome (ORPHA:2050, very frequent)
- PAK2: Knobloch syndrome (ORPHA:1571, occasional)
- PDE4D: Acrodysostosis (ORPHA:950, very frequent); acrodysostosis 2 with or without hormone resistance (OMIM:614613)
- PDGFRB: acroosteolysis-keloid-like lesions-premature aging syndrome (OMIM:601812)
- PDPN: 1p36 deletion syndrome (ORPHA:1606, very frequent)
- PEX1: peroxisome biogenesis disorder 1B (OMIM:601539)
- PIGV: hyperphosphatasia with impaired intellectual development syndrome 1 (OMIM:239300)
- PIK3R1: SHORT syndrome (ORPHA:3163, frequent); SHORT syndrome (OMIM:269880, 14/16)
- PITX2: Axenfeld-Rieger syndrome (ORPHA:782, frequent)
- PKD2: polycystic kidney disease 2 (OMIM:613095, occasional)
- PLP1: Pelizaeus-Merzbacher disease in female carriers (ORPHA:280229, occasional)
- POGZ: intellectual disability-microcephaly-strabismus-behavioral abnormalities syndrome (OMIM:616364, 23/29); White-Sutton syndrome (ORPHA:468678, occasional)
- POLR1A: acrofacial dysostosis Cincinnati type (OMIM:616462, 2/3)
- POLR1B: Treacher-Collins syndrome (ORPHA:861, very frequent)
- POLR1C: Treacher-Collins syndrome (ORPHA:861, very frequent)
- POLR1D (RNA polymerase I and III subunit D): Treacher-Collins syndrome (ORPHA:861, very frequent)
- POMGNT1: muscular dystrophy-dystroglycanopathy (congenital with brain and eye anomalies), type A3 (OMIM:253280, 2/2)
- POP1: anauxetic dysplasia 2 (OMIM:617396)
- POR: Congenital adrenal hyperplasia due to cytochrome P450 oxidoreductase deficiency (ORPHA:95699, occasional); Antley-Bixler syndrome with genital anomalies and disordered steroidogenesis (OMIM:201750, 1/3); Antley-Bixler syndrome without genital anomalies or disordered steroidogenesis (OMIM:207410)
- POU1F1: Hypothyroidism due to deficient transcription factors involved in pituitary development or function (ORPHA:226307, occasional); pituitary hormone deficiency, combined, 1 (OMIM:613038)
- PPP2R5D: Houge-Janssens syndrome type 1 (ORPHA:457279, occasional)
- PRDM16: 1p36 deletion syndrome (ORPHA:1606, very frequent)
- PRKACA: cardioacrofacial dysplasia 1 (OMIM:619142, 1/2)
- PRKAR1A: Acrodysostosis 1 with or without hormone resistance (OMIM:101800, 2/2); Acrodysostosis (ORPHA:950, very frequent)
- PRKCZ: 1p36 deletion syndrome (ORPHA:1606, very frequent)
- PROP1: Hypothyroidism due to deficient transcription factors involved in pituitary development or function (ORPHA:226307, occasional)
- PRR12: neuroocular syndrome 1 (OMIM:619539, 1/3)
- PSMC1: neurodevelopmental disorder with poor growth, spastic tetraplegia, and hearing loss (OMIM:620071, 3/3)
- PSMD12: 17q24.2 microdeletion syndrome (ORPHA:529962, frequent)
- PTCH1: holoprosencephaly 7 (OMIM:610828)
- PTEN: macrocephaly-autism syndrome (OMIM:605309, 1/3); Macrocephaly-intellectual disability-autism syndrome (ORPHA:210548, very rare)
- PTH1R (parathyroid hormone 1 receptor): Eiken syndrome (OMIM:600002, 2/2)
- PTPN11: Noonan syndrome (ORPHA:648, very frequent)
- PTRH2: neurologic, endocrine, and pancreatic disease, multisystem, infantile-onset 1 (OMIM:616263, 2/2)
- PYCR1: autosomal recessive cutis laxa type 2B (OMIM:612940, 3/4)
- RAB23 (RAB23, member RAS oncogene family): RAB23-related Carpenter syndrome (OMIM:201000)
- RAB3GAP1: Cataract-intellectual disability-hypogonadism syndrome (ORPHA:1387, very frequent)
- RAB3GAP2 (RAB3 GTPase activating non-catalytic protein subunit 2): Cataract-intellectual disability-hypogonadism syndrome (ORPHA:1387, very frequent)
- RAC3: neurodevelopmental disorder with structural brain anomalies and dysmorphic facies (OMIM:618577, 1/1)
- RAF1: Noonan syndrome (ORPHA:648, very frequent)
- RAI1: Smith-Magenis syndrome (ORPHA:819, very frequent); Smith-Magenis syndrome (OMIM:182290, 2/2)
- RAP1B: thrombocytopenia 11 with multiple congenital anomalies and dysmorphic facies (OMIM:620654, 2/5)
- RASA2 (RAS p21 protein activator 2): Noonan syndrome (ORPHA:648, very frequent)
- RERE: 1p36 deletion syndrome (ORPHA:1606, very frequent)
- RFWD3: Fanconi anemia, complementation group W (OMIM:617784)
- RIT1: Noonan syndrome (ORPHA:648, very frequent)
- RMP64 (ribonuclease MRP subunit p64): anauxetic dysplasia 3 (OMIM:618853, 2/3)
- RNF13: developmental and epileptic encephalopathy, 73 (OMIM:618379, 1/3); RNF13-related severe early-onset epileptic encephalopathy (ORPHA:544503, frequent)
- RNU12: craniosynostosis-anal anomalies-porokeratosis syndrome (OMIM:603116)
- ROR2: Autosomal recessive Robinow syndrome (ORPHA:1507, very frequent); autosomal recessive Robinow syndrome (OMIM:268310, 21/22)
- RPS28: Diamond-Blackfan anemia 15 with mandibulofacial dysostosis (OMIM:606164, 2/2)
- RRAS: Noonan syndrome (ORPHA:648, very frequent)
- RRAS2 (RAS related 2): Noonan syndrome (ORPHA:648, very frequent)
- RUNX2: cleidocranial dysplasia 1 (OMIM:119600); Cleidocranial dysplasia (ORPHA:1452, frequent)
- RYR1: King Denborough syndrome (OMIM:619542, 1/1)
- SATB1: KOHLSCHUTTER-TONZ SYNDROME-LIKE (OMIM:619229, 2/25)
- SATB2: chromosome 2q32-q33 deletion syndrome (OMIM:612313)
- SEC23A: craniolenticulosutural dysplasia (OMIM:607812, 4/4)
- SEC24D: Cole-Carpenter syndrome 2 (OMIM:616294, 3/3); Cole-Carpenter syndrome (ORPHA:2050, very frequent)
- SERPINH1: osteogenesis imperfecta type 10 (OMIM:613848)
- SETBP1: Schinzel-Giedion midface retraction syndrome (OMIM:269150); Schinzel-Giedion syndrome (ORPHA:798, very frequent)
- SF3B4: Nager acrofacial dysostosis (OMIM:154400, 17/17)
- SH2B1: Proximal 16p11.2 microdeletion syndrome (ORPHA:261197, occasional)
- SHH: holoprosencephaly 3 (OMIM:142945)
- SIX3: holoprosencephaly 2 (OMIM:157170, 1/4)
- SKI: 1p36 deletion syndrome (ORPHA:1606, very frequent)
- SLC25A24: Fontaine progeroid syndrome (OMIM:612289, 5/5)
- SLC26A2: Atelosteogenesis type II (ORPHA:56304, occasional); Diastrophic dysplasia (ORPHA:628, very frequent); atelosteogenesis type II (OMIM:256050)
- SLC35D1: schneckenbecken dysplasia (OMIM:269250, 1/1)
- SLC6A8 (solute carrier family 6 member 8): creatine transporter deficiency (OMIM:300352)
- SLC9A7: intellectual developmental disorder, X-linked 108 (OMIM:301024, 1/5)
- SMAD2 (SMAD family member 2): Loeys-Dietz syndrome 6 (OMIM:619656, 1/1); congenital heart defects, multiple types, 8, with or without heterotaxy (OMIM:619657, 2/3)
- SMAD4: Myhre syndrome (OMIM:139210, 8/8); Myhre syndrome (ORPHA:2588, very frequent)
- SMC1A: developmental and epileptic encephalopathy, 85, with or without midline brain defects (OMIM:301044, 1/1)
- SMCHD1: arhinia, choanal atresia, and microphthalmia (OMIM:603457, 22/40)
- SON: ZTTK syndrome (OMIM:617140, 6/7)
- SOS1: Noonan syndrome (ORPHA:648, very frequent)
- SOS2 (SOS Ras/Rho guanine nucleotide exchange factor 2): Noonan syndrome (ORPHA:648, very frequent)
- SOST: sclerosteosis 1 (OMIM:269500)
- SOX11 (SRY-box transcription factor 11): intellectual developmental disorder with microcephaly and with or without ocular malformations or hypogonadotropic hypogonadism (OMIM:615866, 1/2)
- SOX9: campomelic dysplasia (OMIM:114290, 1/1)
- SP7: osteogenesis imperfecta type 12 (OMIM:613849, 1/1)
- SPEN: 1p36 deletion syndrome (ORPHA:1606, very frequent)
- SPRED2: Noonan syndrome (ORPHA:648, very frequent)
- STAC3: Bailey-Bloch congenital myopathy (OMIM:255995)
- TBC1D32: Alsahan-Harris syndrome (OMIM:621307, 3/7)
- TBL1XR1: Pierpont syndrome (OMIM:602342)
- TBX1: 22q11.2 duplication syndrome (ORPHA:1727, frequent)
- TCF12: Non-syndromic bicoronal craniosynostosis (ORPHA:35099, occasional)
- TCF20: developmental delay with variable intellectual impairment and behavioral abnormalities (OMIM:618430)
- TCOF1: Treacher-Collins syndrome (ORPHA:861, very frequent)
- TGFB3: Rienhoff syndrome (OMIM:615582, 1/1)
- TLK2: intellectual developmental disorder, autosomal dominant 57 (OMIM:618050, 1/2)
- TMCO1: Cerebrofaciothoracic dysplasia (ORPHA:1394, very frequent)
- TMEM165: TMEM165-congenital disorder of glycosylation (OMIM:614727, occasional)
- TONSL: spondyloepimetaphyseal dysplasia, sponastrime type (OMIM:271510); SPONASTRIME dysplasia (ORPHA:93357, very frequent)
- TRIO: intellectual developmental disorder, autosomal dominant 44, with microcephaly (OMIM:617061, 1/14)
- TRPM3: neurodevelopmental disorder with hypotonia, dysmorphic facies, and skeletal anomalies, with or without seizures (OMIM:620224, 1/7)
- TSEN54: Pontocerebellar hypoplasia type 4 (ORPHA:166063, occasional)
- TSR2: Diamond-Blackfan anemia 14 with mandibulofacial dysostosis (OMIM:300946, 2/2)
- TUBGCP2: pachygyria, microcephaly, developmental delay, and dysmorphic facies, with or without seizures (OMIM:618737, 1/5)
- TWIST1: Non-syndromic bicoronal craniosynostosis (ORPHA:35099, occasional); Sweeney-Cox syndrome (OMIM:617746, 1/2)
- UBE2A: intellectual developmental disorder, X-linked, syndromic, Nascimento type (OMIM:300860, 2/3); X-linked intellectual disability, Nascimento type (ORPHA:163956, occasional)
- UBE4B: 1p36 deletion syndrome (ORPHA:1606, very frequent)
- UFC1: neurodevelopmental disorder with spasticity and poor growth (OMIM:618076, 1/8)
- USB1: poikiloderma with neutropenia (OMIM:604173, 5/6)
- WAC: DeSanto-Shinawi syndrome due to WAC point mutation (OMIM:616708)
- WASF1: neurodevelopmental disorder with absent language and variable seizures (OMIM:618707, 3/4)
- WDR26: Skraban-Deardorff syndrome (OMIM:617616, 1/15)
- WDR35: cranioectodermal dysplasia 2 (OMIM:613610)
- WDR73 (WD repeat domain 73): Galloway-Mowat syndrome 1 (OMIM:251300)
- WNT5A: autosomal dominant Robinow syndrome 1 (OMIM:180700); Autosomal dominant Robinow syndrome (ORPHA:3107, very frequent)
- YME1L1: optic atrophy 11 (OMIM:617302, 2/4)
- ZBTB20: Primrose syndrome (OMIM:259050); Intellectual disability-cataracts-calcified pinnae-myopathy syndrome (ORPHA:3042, frequent)
- ZFX: intellectual developmental disorder, X-linked, syndromic 37 (OMIM:301118, 2/18)
- ZIC1: Non-syndromic bicoronal craniosynostosis (ORPHA:35099, occasional)
- ZMIZ1: neurodevelopmental disorder with dysmorphic facies and distal skeletal anomalies (OMIM:618659)
- ZNF407: short stature, impaired intellectual development, microcephaly, hypotonia, and ocular anomalies (OMIM:619557, 2/2)
- ZNHIT3: PEHO syndrome (ORPHA:2836, very frequent)
